Organism: Homo sapiens
Source: Enrichr library Elsevier Pathway Collection
Set type: genes taking part in a curated pathway
Resource: http://www.transgene.ru/disease-pathways/

Genes (59):
- A2M (alpha-2-macroglobulin)
- C3 (complement C3)
- CEBPB (CCAAT enhancer binding protein beta)
- CEBPD (CCAAT enhancer binding protein delta)
- CP (ceruloplasmin)
- CRP (C-reactive protein)
- EGR1 (early growth response 1)
- F8 (coagulation factor VIII)
- FN1 (fibronectin 1)
- GH1 (growth hormone 1)
- GHR (growth hormone receptor)
- GRB2 (growth factor receptor bound protein 2)
- HIF1A (hypoxia inducible factor 1 subunit alpha)
- HNF4A (hepatocyte nuclear factor 4 alpha)
- HP (haptoglobin)
- HPX (hemopexin)
- IL1A (interleukin 1 alpha)
- IL1B (interleukin 1 beta)
- IL1R1 (interleukin 1 receptor type 1)
- IL1RAP (interleukin 1 receptor accessory protein)
- IL6 (interleukin 6)
- IL6R (interleukin 6 receptor)
- IL6ST (interleukin 6 cytokine family signal transducer)
- IRAK1 (interleukin 1 receptor associated kinase 1)
- IRAK4 (interleukin 1 receptor associated kinase 4)
- JAK1 (Janus kinase 1)
- JAK2 (Janus kinase 2)
- LBP (lipopolysaccharide binding protein)
- MAP2K1 (mitogen-activated protein kinase kinase 1)
- MAP2K2 (mitogen-activated protein kinase kinase 2)
- MAP2K4 (mitogen-activated protein kinase kinase 4)
- MAP3K7 (mitogen-activated protein kinase kinase kinase 7)
- MAPK1 (mitogen-activated protein kinase 1)
- MAPK8 (mitogen-activated protein kinase 8)
- MAPKAPK2 (MAPK activated protein kinase 2)
- MBL2 (mannose binding lectin 2)
- MYD88 (MYD88 innate immune signal transduction adaptor)
- NFKBIA (NFKB inhibitor alpha)
- ORM1 (orosomucoid 1)
- PPARA (peroxisome proliferator activated receptor alpha)
- PTPN11 (protein tyrosine phosphatase non-receptor type 11)
- RAF1 (Raf-1 proto-oncogene, serine/threonine kinase)
- SAA1 (serum amyloid A1)
- SERPINA1 (serpin family A member 1)
- SERPINA3 (serpin family A member 3)
- SERPINE2 (serpin family E member 2)
- SOS1 (SOS Ras/Rac guanine nucleotide exchange factor 1)
- SRF (serum response factor)
- STAT3 (signal transducer and activator of transcription 3)
- STAT5A (signal transducer and activator of transcription 5A)
- TLR4 (toll like receptor 4)
- TNF (tumor necrosis factor)
- TNFRSF1A (TNF receptor superfamily member 1A)
- TNFRSF1B (TNF receptor superfamily member 1B)
- TRADD (TNFRSF1A associated via death domain)
- TRAF2 (TNF receptor associated factor 2)
- TRAF6 (TNF receptor associated factor 6)
- TYK2 (tyrosine kinase 2)
- VWF (von Willebrand factor)

Gene set: Positive Acute Phase Proteins Synthesis
